Structure: optic cartridge
Species: Drosophila melanogaster
Database: Alliance of Genome Resources curated wild-type expression
Description: Segment (column) of the lamina defined by the distal-proximal (eye to central brain) projections of photoreceptor cells of a single ommatidium.
Identifier: FBbt:00003747
Parent terms: is a synaptic neuropil segment; part of lamina
Child terms with annotated genes: adult lamina marginal glial cell (5)

Genes expressed here (5):
- Alk (Anaplastic lymphoma kinase): (pharate adult stage P8, immunohistochemistry) PMID:17350579; (adult stage, immunohistochemistry) PMID:17350579; 15 more
- CadN (Cadherin-N): (adult stage, immunohistochemistry) PMID:11906210; (pharate adult stage P15, immunohistochemistry) PMID:11906210; 9 more
- pros (prospero): (adult stage, in situ reporter)
- sdk (sidekick): (pupal stage P7, immunohistochemistry) PMID:29361567; (pupal stage P6, immunohistochemistry) PMID:29361567
- Synj (Synaptojanin): (adult stage, immunohistochemistry) PMID:14622578

Further genes annotated to more specific terms (5):
dimm, lama, not, gcm, Vdup1
